Organism: Homo sapiens
Source: ChEA3 tissue library, cervix
Content: genes co-expressed with the factor in samples of this tissue

Co-expressed genes (300):
SULT1A1 TRIM72 GDPGP1 SLC4A1 ALG14 PCNX2 RNASEH2B CACNA1A TTC39C GPATCH2 PPM1N CNR2 EFR3B EMX2 PLCE1 SCUBE1 GBP1P1 AC006509.7 SLITRK1 CCNDBP1 PCDHB1 FCGR2A ZNF546 FAM178B CNDP1
PGBD4 FGF18 ZNF652 LGI1 SYCP3 ZNF75A FAM110D LRRC37A RAB2B ADCY9 SLC23A3 ZNF578 RP11-628J14.1 FAM76A MMACHC HINT3 RP1-34L19.1 MTHFD2P1 RP11-345J4.3 PARD6B FAM161A AC074141.3 AL354828.1 HMGN1P14 ZNF610
MIXL1 HNRNPA1P54 KLLN SFI1 SRGAP2B TNFRSF13C RIPPLY3 LMO3 RP11-93O17.2 ARIH1 ZNF268 FGF8 CTC1 FMR1 SLC60A2P1 SIAE MIA2 SLC15A1 RP5-994D16.11 PDE11A HES7 TCEANC2 LRRC19 BROX PPARA
ZNF397 AMER3 U2AF1L4 DPP6 GNPTAB SFTPB PPIAL4G TMC5 KB-1980E6.2 KLHL33 KAT7 MIR9-1HG ZBTB20 CDKL1 IL1RAPL1 CNKSR2 GPR35 ZNF70 ZNF333 ELAVL3 ZDHHC15 UBTFL11 MON1B PCSK2 GPLD1
ZSWIM1 SLC25A48 ZNF483 ZNF66 SLC30A7 BAG4 CD180 DCLRE1C SYT14 RP11-503N18.5 RHD GPALPP1 MS4A10 ICA1L METTL16 OR13C4 ZNF492 SLC25A42 KCNMB1 AC079907.1 OR7E5P OR8X1P PPBPP1 RP1-276J11.3 RP11-453N3.7
RP11-757O6.7 RP11-962G15.2 RP11-98H4.1 RP4-562D20.2 SNX3P1Y YPEL5P3 ZNF114P1 ASGR1 RP11-490D19.11 RPL21P122 OPRK1 RPL21P38 RP3-431P23.2 RP11-696N14.3 PCDH9 RP11-472F19.1 RP11-688D15.2 AC003958.6 AF146191.8 AQP7P5 CYCSP33 IGLVVI-25-1 MTND4LP20 RNF19BPY RP11-344N17.6
RP4-630C24.1 IGLV10-67 DPPA4 SIGLEC31P FOXB1 KRTAP12-4 PYY3 RP1-202I21.3 AC004062.2 AC005255.6 BMP15 KRTAP9-9 OR2AJ1 OR2M1P OR4D10 OR52S1P OR52Z1 OR5AS1 OR6Y1 REG1CP RP11-1081L13.5 RP11-432M8.20 RP11-736K12.1 RP11-74D3.2 RPL7AP72
RP11-719N22.1 RP11-813N20.2 AL031601.4 AC005008.3 OR7A11P OR7A18P OR8K5 RP1-139G21.4 RP11-208C17.4 RP11-266I3.7 RP11-428G5.6 RP11-74M13.3 RP11-983G14.2 RPL30P1 OR4A13P IL12RB1 AC112220.2 AC135999.2 CRYGEP CTD-2020P22.1 CYP2C61P EEF1A1P37 FAM166AP5 FGFR3P1 FTH1P14
GPN3P1 HAUS1P3 HNRNPDLP1 IGLC4 KRTAP10-9 KRTAP27-1 LARP7P1 LCE3B LCE6A LRRC30 MAGEA13P MAGEB4 MED28P5 MTND6P13 NIP7P1 OR10G7 OR10J8P OR14A16 OR2AI1P OR4A15 OR4A43P OR4A9P OR4C2P OR4E2 OR51A3P
OR51G1 OR56A3 OR5BN2P OR6C66P OR6K2 OR6K3 OR6K5P OR6R1P OR6U2P PRAMEF9 PRSS58 RAC1P8 RP1-52J10.9 RP11-102D18.1 RP11-1082I11.2 RP11-109E12.4 RP11-111A24.1 RP11-134C1.1 RP11-163O19.1 RP11-169E6.3 RP11-219H23.2 RP11-279O22.1 RP11-347H15.1 RP11-357E16.1 RP11-366M4.8
RP11-432M8.21 RP11-448N11.1 RP11-476I15.6 RP11-552J9.6 RP11-56P9.4 RP11-598D12.1 RP11-632K21.7 RP11-701P16.3 RP11-713P14.1 RP11-715G15.2 RP4-552O12.1 RP5-1136G13.1 SLC20A1P3 STARP1 TRIM60P16 USP17L12 USP17L19 WARS2P1 FGF7P1 KRT19P6 OR4A11P OR4S1 PPP1R26P3 PUDPP1 RFC3P1
RP4-555N2.4 OR10G6 PTF1A MDGA2 ABHD17AP9 AGGF1P4 AL050303.12 AP006288.1 BNIP3P6 CH17-184J24.5 CH17-60O17.4 EI24P1 ELL2P4 FAM218BP FTLP16 GSTA12P GZMOP HNRNPDP2 JCHAINP1 IGLVIV-53 IL25 KIR3DL1 KRTAP10-11 KRTAP8-1 MARK2P10

Transcription factor: ZNF320 (zinc finger protein 320)
